# 5-(carboxyamino)imidazole ribonucleotide mutase activity

Organism: Candidozyma auris
Source: Gene Ontology annotations
Aspect: molecular function
Evidence codes: IEA electronic annotation

Catalysis of the reaction: 5-carboxyamino-1-(5-phospho-D-ribosyl)imidazole = 5-amino-1-(5-phospho-D-ribosyl)imidazole-4-carboxylate.

Genes annotated directly (1):
- CJI97_004071: enables, IEA

Identifier: GO:0034023
Parent terms: is a intramolecular transferase activity
